positive regulation of lymphocyte activation
Canis lupus familiaris, Gene Ontology annotations

Any process that activates or increases the frequency, rate or extent of lymphocyte activation.

Identifier: GO:0051251
Synonyms: up regulation of lymphocyte activation; up-regulation of lymphocyte activation; upregulation of lymphocyte activation
Parent terms: is a positive regulation of leukocyte activation; is a regulation of lymphocyte activation
Regulates: positively regulates lymphocyte activation
Child terms with annotated genes: lymphocyte costimulation (12); positive regulation of natural killer cell activation (6); positive regulation of lymphocyte differentiation (46); positive regulation of lymphocyte proliferation (62); positive regulation of T cell activation (118); positive regulation of B cell activation (43)
Aspect: biological process
Evidence codes: IEA electronic annotation

Genes annotated directly (1):
- BCL6 (BCL6 transcription repressor): involved in, IEA

Further genes annotated to more specific terms (156):
A0A8I3NB07 A0A8I3P4A1 A0A8I3P6S7 A0A8I3P6W8 A0A8I3PB96 A0A8I3PDV7 A0A8I3PIW2 A0A8I3PTF6 A0A8I3PWS3 A0A8I3Q620 A0A8I3QCF9 A0A8I3QZI7 A0A8I3S0A6 A0A8I3S5W6 ABL1 AIF1 AKIRIN2 AMBRA1 ANXA1 AP3B1 ATP11C B2M BCL2 BMI1 BRD2
BST1 CARD11 CAV1 CCR2 CCR7 CD27 CD274 CD276 CD28 CD38 CD40LG CD5 CD6 CD80 CD86 CLCF1 DDRGK1 DLA-DQA1 DLA-DRB1 DOCK8 DUSP10 EP300 EPHB2 FADD FBXO38
FGF10 FOXO3 FOXP3 GAS6 GATA3 GLI3 GPR183 HAVCR2 HLA-DMA HLA-DMB HLA-DOA HLA-DQB2 HMCES HMGB1 HSPD1 HSPH1 ICOS ICOSLG IGF2 IGFBP2 IHH IL12A IL12B IL12RB1 IL15
IL18 IL1A IL1B IL21 IL23A IL2RA IL36B IL4 IL4I1 IL6 INPP5D IRS2 JAK2 KLHL22 KMT5C LCK LEP LOC119868972 LOC485809 LOC609523 MAD2L2 MALT1 MIF MLH1 MMP14
MSH2 NCK1 NCK2 NFATC2 NFKBIZ NKAP NOD2 PAXIP1 PCID2 PCK1 PDCD1LG2 PPP2R3C PRKAA1 PRKCZ PRKDC PTPN22 PTPRC PYCARD RAG1 RARA RASAL3 RASGRP1 RHOH RIF1 SART1
SASH3 SHLD1 SIRPA SLAMF1 SOCS5 SOX12 SOX4 SPI1 SYK TFRC TGFB1 TGFBR2 TLR9 TNFRSF13C TNFSF13 TNFSF13B TNFSF14 TNFSF4 TNIP2 TP53BP1 TYROBP VAV1 VSIR XBP1 YWHAG
ZAP70 ZBTB16 ZBTB7B ZMIZ1 ZP3 ZP4
